Compound: Cgs 15943
Species: Homo sapiens
Database: DSigDB
Evidence: PubChem bioassay activity

Targets (11):
- MPHOSPH8 (M-phase phosphoprotein 8): Potency 50.1187 uM
- DRD1 (dopamine receptor D1): Potency 1.2995 uM
- MTOR (mechanistic target of rapamycin kinase): Potency 5.8479 uM
- NR1I2 (nuclear receptor subfamily 1 group I member 2)
- AHR (aryl hydrocarbon receptor)
- CYP1A2 (cytochrome P450 family 1 subfamily A member 2)
- HIF1A (hypoxia inducible factor 1 subunit alpha): Potency 5.0119 uM
- EHMT2 (euchromatic histone lysine methyltransferase 2): Potency 2.5119 uM
- TDP1 (tyrosyl-DNA phosphodiesterase 1): Potency 1.4963 uM; Potency 6.3096 uM; Potency 8.9125 uM
- APOBEC3G (apolipoprotein B mRNA editing enzyme catalytic subunit 3G): Potency 0.5957 uM
- NFE2L2 (NFE2 like bZIP transcription factor 2): Potency 1.4581 uM
